Organism: Candidozyma auris
Source: Gene Ontology annotations
Aspect: molecular function
Evidence codes: IEA electronic annotation

Genes annotated directly (1):
- CJI97_004834: enables, IEA

GO term: cystathionine beta-synthase activity
Catalysis of the reaction: L-serine + L-homocysteine = cystathionine + H2O.
Identifier: GO:0004122
Parent terms: is a hydro-lyase activity
